Organism: Homo sapiens
Source: GTRD 20.06 (part 2 of 3)
Method: at least one ChIP-seq meta-cluster of the factor in the promoter, -1000 to +100 bp from the transcription start site

Bound genes, continued:
ARV1, CLINT1, SLC35B3, TRAM2-AS1, SFXN1, E2F3, SGSM1, HEXIM1, AK6, KDM2A, BAHCC1, ZNF346, SHOX2, ENSG00000235151, BIN1, SPPL3, SPCS3, ENSG00000223745, XRN2, LPIN1, TSPYL2, NT5E, CNOT10, ELOVL7, CFAP69,
FGD4, RPS24, ZNF337-AS1, MYORG, UBE2G2, ENSG00000258674, ENSG00000258325, RAVER2, RSBN1, PTP4A1, APOBEC3G, LRATD2, SRP19, LOC105371083, UGT8, LARP4B, PGAM1, BOLA1, COMMD10, PLEKHM3, GCDH, WDR6, RPL12, MT1F, ECPAS,
CDH3, FOXP4, ABT1, MRPL39, MIIP, DLG1, MAPK6-DT, ECI2-DT, RALGAPA1, CLEC16A, UQCC5, ENSG00000278013, GATA2, ENSG00000254929, FBXO31, ENSG00000188002, TCAIM, MED15, LOC124903670, SLC2A4RG, UIMC1, MADCAM1, PIDD1, DCBLD2, WBP11,
CKAP5, DEK, TRPM4, VPS33A, IFRD2, MIR4515, ENSG00000229291, PHKG2, CDKN2B, TRPM2, PRP4K, WDR73, ENSG00000246263, UTP20, AC069148.1, WDR5B-DT, ATAD5, ZDHHC12, RHBDD2, ENSG00000280303, UGCG, SMIM15, IL15RA, TPK1, SPHK2,
LOC124904154, CARD19, PRKAR2A-AS1, GLA, SLC25A25, ENSG00000237517, E4F1, AFTPH, AL080276.2, RNF213-AS1, C5orf24, ALDH1A3, VSNL1, LRIF1, POLD2, MSX2, BCL2L1, CHCHD7, CALD1, FBXW7, ENSG00000260430, SLC49A3, FOS, ZNF585B, SLX9,
INCENP, MRPS18C, CCDC38, ZFP37, ZNRF1, PTPN9, POLR3G, ENSG00000225727, SLC75A1, ARHGAP27, TTC8, SLC25A12, HHEX, RBM15B, GUCD1, UQCR11, ECSIT, VCF2, RPS3A, DNAJB14, ENSG00000279069, RNF139-DT, LRRC42, KLHL32, CYP1B1,
UQCC2, ANAPC15, MVK, RNF103, RPL4, C3orf38, PDCD7, FIGNL1, SETD1B, ENSG00000279212, FRMD6, SNHG4, TMEM259, VWA5A, CFAP418-AS1, APBA3, SNHG29, DLL4, EFNA4, AC020910.5, DEPDC1, RPS17, MHENCR, PTAR1, AC068724.1,
NKIRAS1, RAB35, LOC124908064, USP33, BRD3, KXD1, PRMT5, DCAF7, ENSG00000256591, CFLAR, NORAD, PROS1, ZNF225, HOXB6, TOR2A, NKX2-1, LRRC8D, HPS3, CFAP61, RHOD, SSH3, MIR191, BBS7, ZNF302, ZNF169,
TM7SF3, ENSG00000235189, RNASEH1-DT, MIGA2, NEK2, WDR25, HYAL3, RPL27, ZNF746, CDK4, MICOS10, FBXL13, LOC124904695, PPP2R2A, ITSN2, LMLN, BBS5, DIMT1, DNPEP, ENSG00000268510, HIRA, AP1G1, EPS8, TTC17, CTNNBL1,
POLB, RPL28, MYEOV, TRAPPC2L, TGFB3, ENSG00000272869, PCDHAC1, MLF1-DT, FBXW11, C15orf40, NXT2, IFT122, MKNK1, TOP3A, HSPA14, PHLDA3, ZNF28, NSD3, PRH1, SCLT1, CETN3, NALF2, LIPT2-AS1, LOXL1, LRSAM1,
DNAJC27, IL11RA, CAT, SNX17, COXFA4, NPAT, ENSG00000227398, ADARB1, ATXN2, IL6ST-DT, WDR48, CEP70, CNOT8, ENSG00000262302, RELA, USP54, SPATA12, RRP7A, TZMP1, BRPF1, AKT1S1, RASA3, ENSG00000230185, MEAK7, CAPN15,
DECR1, CHD8, VAMP4, PTPN18, PHAX, DPP3, PLEKHJ1, MRPS24, THYN1, ENSG00000224467, ARC, DNAJB4, C2CD2L, FRMD3-AS1, SMARCA2, ALKBH7, HIP1R, LTBR, IL12B, LTO1, ENSG00000264058, IFI30, UQCR10, ZNF507, CASKIN1,
ENSG00000257379, ACAA1, ENSG00000270136, ZNF688, ZNF564, LINC00896, IFITM2, ZNF517, FANK1, AK2, PARK7, PLXNC1, USP53, ENSG00000251461, RNASEH2A, ENSG00000277108, ALKBH1, TM2D1, ZNF252P, KBTBD2, UBA3, HSPA5-DT, NR2F2, LRRC23, ZFAND2A,
GPR19, HSD17B1-AS1, SEC24D, ATP2C1, ENSG00000249141, ILF3, ENSG00000237021, HS6ST1, AC073314.1, ARID1B, GARS1, METTL27, ATP1B1, SLC44A2, FBXO36, ZNF669, RTN4RL2, PTPRM, COMMD6, TMEM138, FSCN1, POLR2E, TMX1, ATE1, MTLN,
FUS, MCOLN1, ARMC5, ARID3B, AIRIM, GBA1LP, CTSA, SETD6, RGL3, VPS13C, ENSG00000254333, HMGCS1, CDC20, HSP90B1, NAT10, AC009812.1, PSMF1, CYRIB, MAP3K13, INTS6L, ZNF329, STK36, FKTN-AS1, PLXND1, WDCP,
ANKRD34A, NELFE, HAPSTR1, UBAP2, ENSG00000233396, NALT1, ATF7IP2, HDAC4-AS1, STAG3L4, TMEM218, EAPP, POP7, ENTREP3, RPS23, ENSG00000256966, SMARCD2, ENSG00000271040, SCAMP3, MRS2, TANC1, INO80, NOL3, ERLIN1, UBR2, FBXO21,
VAMP1, MED29, HSPA5, KAT2A, CNTD1, ENSG00000236021, CLN5, TMEM126A, CHTOP, CSGALNACT2, LMO2, ANKRD19P, SMARCAD1-DT, ENSG00000164053, ELOVL6, ENSG00000249572, AC005342.1, STC2, SGCB, ENSG00000111850, RNF216P1, NOP53, ENSG00000270332, NRDE2, NDUFAF6,
NENF, ZNF30, PPAN, ENSG00000266824, RSF1, WDR46, RAB33B, AC145285.3, PTCD2, RPLP2, RIOK3, TMEM105, H2AZ2-DT, PRKG1-AS1, GRAMD1B, RN7SL525P, SLC10A7, ATOSA, HTT-AS, TIMM8B, ENSG00000255121, CAMSAP2, SHC4, MRPS2, AC006504.7,
FECH, CTBP1-DT, SNORD60, BNIP3L, ZEB1, SNAPC5, RECQL4, VARS1, C19orf81, MTFMT, TRPC1, SOX13, ALDH5A1, SGK3, ENSG00000260018, RCC1, CKAP4, DCTN5, DEPP1, GATAD2B, RPS19BP1, SLC4A1AP, NPC1, AC012368.1, MAN1A1,
CHKB-CPT1B, UNC50, ACAD11, EIF2AK4, BDNF, ENSG00000212127, WDR82, AL139412.1, ENSG00000181135, MCM9, SNX14, BUD13, MAP2K3, LPIN2, ENSG00000272994, CCT6P1, MXI1, AC012306.2, ENSG00000260219, AC022154.1, INTS14, ANKMY1, GLB1L, S100A1, ZBED3,
SEC23B, ZNF317, ACSL3, ID1, PIP4K2A, CLHC1, KANK3, KHDC4, LYRM2, WDR75, AC022613.2, ANKRD11, MMP24OS, TRIM9, TXNDC11, RAB40B, SLC22A31, AC087623.2, JMJD1C, KIDINS220, SNX30, RPS26, ETS2, TMEM254, METTL15,
ENSG00000225138, ZFAS1, EPCAM, RANBP1, UHRF2, ASF1B, BYSL, SDHAF4, ENSG00000272081, TSC22D2, RNF185, ZDHHC7, FZD4-DT, PISD, DHCR7-DT, NECAP2, DTD1, EFHB, IQGAP1, ATP6V0C, ING1, SDHAF2, WDFY2, PCOLCE, TRIM35,
SDR39U1, CCNL2, ENSG00000269038, IQCC, POLR2J3-UPK3BL2, MSH2, ENSG00000261431, ANKRD23, SFSWAP, CHAC1, STAU1, TTPAL, RIOX1, GMNN, LOC124904917, CUL9, SF3B4, MRPS15, HOMER1, MCU, PRKD3-DT, LRR1, ENSG00000250600, AKAP1, FBXL2,
EIF2D, FHL1P1, MIR3153, NDUFB2, ENSG00000262660, GTF2H2C, PDCD6, ENSG00000111671, XPO5, TYMS, MALAT1, LRAT, ENSG00000283196, GID8, ZNF316, LCN2, QSER1, SLC60A2-DT, RBBP8, STAP2, PPL, ENSG00000279329, MIR4512, RNA5SP146, PLA2G12A,
KAT8, EIF5, DCTN2, LINC01003, YDJC, FBXL17, SEC11A, ATP1B3, TEAD2, SH3RF2, SLC46A1, G6PD, GGA1, SEPTIN2, TMEM61, SKA3, CNNM4, STX1A, SWI5, KCNK1, MIRLET7I, FERMT1, AP003419.3, KAT6A, SLC9A7,
MAPK4, LINC01876, ENSG00000227492, MIR3646, AL672277.1, BIVM, NFXL1, ENSG00000263884, AC015849.2, MED13, HGH1, CHPF2, ENSG00000228288, CDR2, SEMA3G, THTPA, SMG1P3, SNORD12C, ZNF280C, ENSG00000271200, ENSG00000180071, ENSG00000256100, NDUFAF7, MYLIP, CEP350,
GOLGA4-AS1, SLC11A2, JUNB, MTMR14, SPATA13, SACK1D, GAR1, ENSG00000236008, OTUB1, TFPI, LINC02722, ENSG00000276087, MIER3, TXN, TMED2, PABIR2, TNS3, GNPAT, GFI1B, TTBK1, TXNDC5, APBB3, H1-4, CPEB4, KIF1B,
SUCLA2, PTPRF, PRPF19, TBCEL, UBE2L5, PBX4, ZNF394, CES3, SNORD101, ENSG00000280187, AHSA1, PARP10, PANK1-AS1, ALDH1B1, ODAD3, POC1A, AC100793.2, NLGN2, LLPH-DT, COPB1, NARS1, YBX3, ENSG00000215464, TMEM234, ENSG00000257520,
GRN, ENSG00000251298, PSMD3, ZWINT, SSR2, KLF16, LINC01273, SAP18, HNRNPC, TGS1, ENSG00000228043, ZFPL1, CCDC40, PSMD4, RABEPK, GSTP1, SERPINB5, DHCR7, SCPEP1, HMGN1, HCCS, FNDC3B, METTL8, AC134682.1, PANK1,
NDUFA3, TNS2, SLC7A5, BCAP31, MAP4K3, CDPF1, CEP85, KNTC1, SDAD1P1, PLAGL2, HARS1, INTS6, SELENOF, COQ10A, AC079305.3, PFDN5, CDK2, WDR59, ZNF180, CES2, PPP1R12B, CTNNA1, MRPL21, AC078850.2, RABIF,
ATP5MC1, PRCC, ACOX1, ATP6V1D, SKAP2, POGLUT1, INPP4B, STUB1, DNAI7, CDC42EP3, GPAM, SERBP1, MORN4, TMEM223, NRDC, GON4L, GPI, NGLY1, PDSS1, SLC25A22, SLAIN2, RPLP1, FUT8, MRPS17, LOC105377329,
S100A13, ZNF562, PPP6C, PRDM10-DT, DOHH, SEC14L1, ZC3HC1, PPP1R2, CCS, PPP4R3B-DT, AL022157.1, EXOSC9, ANKRD36, NUP62CL, SETDB1, ENSG00000272980, FOCAD-AS1, ENSG00000282827, CD55, SLC7A5P1, C1QBP, EIF4E2, AL392172.1, HERC4, MAP1A,
NANS, ARPC5, TNFAIP8, PSMD2, PRSS8, FOXD3-AS1, KDM8, ALG11, ISCA2, CARD8-AS1, ENSG00000271335, CDK19, WASHC2FP, TMEM205, REPS1, TMX4, RNF10, LINC02901, ARHGAP29, TBCC, AXIN1, ADHFE1, IMPDH1, PHACTR4, SURF2,
HM13, ENSG00000277072, APTX, TMUB2, LOC124901405, ACO1, AP000781.1, NANP, RAE1, ZNF852, SEC61A1, ENTPD3-AS1, CNBP, ZNF639, TSNAXIP1, ENSG00000264920, LDB1, CTNNA1-AS1, VPS37A, DNAH14, GABRE, COX8A, ZNF622, CDKN1B, H2AC7,
RPS6KB2, PROSER2, UXS1, BPGM, MAP2K5, PATL1, NUDT21, LINC01806, NUP155, FGFR3, ENY2, RBMXL1, GRAMD2B, NUP37, PSPH, NACC1, PHF8, UBL7-DT, KRABD5, TMEM14B-DT, ENSG00000159216, IQSEC1, CCDC71, BMI1, ENSG00000272772,
NDUFB11, MAP2K4, ZXDC, CPSF6, BTNL9, MIR7155, LRRC20, RNF126, TMA16, BMS1, PPFIA1, GTF3C2-AS2, MIR4733HG, ZSCAN21, ARL16, ENSG00000170919, CEP95, ZNF195, GART, MYSM1, CAPG, VPS11, MIR3178, THEM4, RDM1,
SNAP23, ENSG00000241990, ENSG00000268750, FBXO34, ANKFY1, ZNF778, PDXDC2P, MAP3K7, RETREG2, TOP1, TSC1, ACADS, C11orf98, RAN, MRPL43, NDUFA10, POLD3, APEH, NDST3, GPR155, AC007686.3, NAT9, BMP2K-DT, SF3A2, ERVK3-1,
CRYBB2P1, LYPD5, SNORD104, ZNF619, DYRK2, LITATS1, ALKBH5, HSD17B6, NDUFS3, RAB1A, ATXN7L3, Z93241.1, INTS4, XRCC3, SNORD46, FBXO33, STK24, ARF4, UQCC1, ZNF326, ENSG00000279369, ZPR1, TUBB6, TAF2, MAN1B1-DT,
TRIM6-TRIM34, CPT2, CSTF3, MED22, NDUFC1, NEURL2, SLC48A1, AMIGO2, ITK, GAPVD1, BHLHE40, ANAPC11, ENSG00000275294, RNF2, GLT8D2, HBP1, P3H1, ETV4, GALNT9, MAP4K3-DT, TRIM6, GOT1-DT, HEBP1, KIAA1143, NCSTN,
SND1, INKA2-AS1, GSTO2, CYB5B, NMRAL1, SUPT7L, JADE1, RAPGEF5, GDA, IL17RD, CDKN2B-AS1, MICAL1, ZFP36, RPL15, PLEC, LOXL1-AS1, TMEM260, MNAT1, TMEM106A, NFS1, FRMD5, AC121757.1, B3GNT5, ENSG00000255292, DNAAF19,
RHOBTB3, TMBIM6, PDIK1L, ENSG00000237753, MDH1B, DNAJC7, BBX, RBM14, ENSA, MYO1C, RBL1, LGALS3BP, ENSG00000273654, HDHD3, LCA5L, MBL1P, ICE2, WDR47, TAF15, DENND6A-DT, IVD, FZD9, MIR5702, OTUD4, EGR4,
CRYZL2P-SEC16B, PLEKHG1, DBI, H3C6, ZC3H7A, DDX6, SEL1L3, LYPLAL1-DT, AC090912.1, CCDC34, CLASP2, ENSG00000264187, DOCK1, FBXO45, AC104662.2, HOXB3, MOCS3, CYB5R5, KCNC3, ENSG00000265008, CCT5, GPS2, LDLRAD3, RXFP4, LPCAT2,
ZNF554, TRA2B, DCLRE1A, SLC25A16, YIPF5, VAV2, RPL7, PCGF6, SH3BGRL, GUF1, VRTN, SLC12A6, AC005696.1, TMEM50A, AC013394.1, ADGRL1-AS1, MAF1, ETNK1, ENSG00000272888, LDHA, PLSCR3, ANKRD44, MRPS34, BCL11B, EEF1E1,
ERP29, GSK3A, TAX1BP3, RRN3, METTL17, KANSL2, DNM1, ENSG00000279691, BTD, HS6ST3, SSBP1, LMBRD2, CCDC157, PARL, AKR1D1, TTC14, POLR2G, NMNAT3, EPHB3, ENSG00000279692, RAB5A, AC231533.1, HIKESHI, TIGD7, AL356488.2,
ENSG00000270344, ADAMTS14, APBB1, SEPTIN9, MRPL18, Y_RNA, UBXN2A, NAXD, PAX6, MLH1, HNRNPDL, RBM12B, NF2, AL139099.4, COPA, PNN, ZNF789, HACD3, CA2, TIPARP, HIF3A, ARFGAP2, NPC2, TDRKH, SMARCA1,
TYW3, FPGT-TNNI3K, CPEB3, CNTRL, CHUK, PHF5A, ENSG00000167774, SNHG1, GSK3B-DT, KPNB1-DT, LIN52, GSTK1, MXD1, MPZ, GRSF1, CKS1B, SEC62, MTMR10, UBC, NCBP1, CDCA5, MIR4530, SUPT6H, GNB2, ENSG00000213160,
CCDC59, ENSG00000240790, ZNF451, PTBP2, SNHG16, ATXN7L3-AS1, RPL11, EIF3G, VWA8, MEIS2, PCNP, PSMA2, BATF2, EIF3J, RPL29, SLC19A1, CACTIN, SNRPE, TADA3, ENSG00000244627, OSER1-DT, PLAG1, C14orf119, KIFC2, HNRNPA3,
CCDC175, BKGD, PXYLP1, RBM34, CDC6, PLCXD2, STXBP4, LRP5L, SNHG31, ABTB1, WDR70, ZMYND12, EID1, R3HCC1, PHF10, ZGPAT, SESN2, ADGRF3, C17orf75, MGAT5, PRRC2A, SLC25A5, SPATA2L, CNOT2, RBM28,
NOP56, B4GALNT1, TOB2, AL161756.1, SEC61G, TNRC6B, ANGPTL6, SAYSD1, ABLIM3, ICE1, SLC2A8, MAIP1, STAMBP, CTNNBIP1, HSBP1, NOX5, SPATA6L, LOC124902453, MRPL44, ZFHX2, AL691403.2, BBLN, ATRN, PREB, AC020765.2,
ASNS, TRIM69, TBC1D9B, CDT1, RUSC2, RPS27A, ENSG00000244036, MFSD2A, CLUHP3, ENSG00000226864, HSPD1, BBS7-DT, ATP13A4, AL138831.2, COA3, HEATR5A-DT, SERINC4, TOR1AIP1, SYT1, CMTR2, C6orf47, RBBP5, TRAF3IP2-AS1, TMEM237, TSN,
MMP11, PSMB4, LIMD2, PLXNB3, GNRHR2, ENSG00000233246, SP140L, RPS4XP16, GLG1, LSM14B, VIPAS39, PTBP1, MEF2C-AS2, ENSG00000273249, COMMD2, PPP4C, RCE1, AC034102.3, PNCK, PRMT2IP, TMPOP2, ST3GAL2, MGST1, SIRAL1, APOLD1,
SPACA6, CTSL, HDHD2, UBE2H, SSR3, AC110769.2, ENSG00000258017, ZNF691, CYCS, SMAP1, C8orf82, CALM3, ENSG00000282988, HEATR6, BMP4, EMP2, SNORA57, NUP98, TRIM41, TMED7, FMO5, IKBKG, CREB3L2, DDOST, VMA21,
ODR4, RPL31, GABPB1, CHCHD2, RPSAP31, CRYZL2P, SMG1P1, CBX4, ENSG00000268870, ZSCAN5A, TSTD2, PRPF8, MYO6, ORMDL2, AC007834.1, FKBP15, SH2D6, PHB2, EIF2B3, C17orf114, RSPH3, RSRC1, PAFAH1B2, SYT3, HS2ST1,
RNF114, ZDHHC16, VPS53, ENSG00000224647, SETD5, FANCI, AC007250.1, PLEKHH3, DMXL1, GUSB, MIR1289-1, ZNG1E, CDK5RAP2, LAD1, ZNF236, UQCRH, TEX14, SNHG28, PMS1, MOSMO, EFCAB7, NFKB1, POLE4, AGAP3, DMTF1,
TTC9C, CNIH3, MRC2, CNOT11, ENSG00000224418, DNAAF6, CCT3, ATIC, EHBP1, ZNF483, PRR3, TRIM16, ENSG00000244879, SHFL, CFAP298, PHF6, DHRS3, ZFAND3, MCM3AP, ST6GAL1, MRFAP1, RBM18, TNFRSF1A, ISY1-RAB43, MAP1B,
MIR320A, MCPH1-DT, C1GALT1, ZC3H18, MED21, FICD, CLTA, ACTN1, FOXJ3, ENSG00000264668, ARID4B, TWF1, ENSG00000280277, FHIT, DCPH1, ENSG00000197912, DOK4, EMSY, BLTP2, CARS2, NEIL3, PTPN12, LONRF3, RNF19A, NF1,
AC098934.4, SIPA1, TMEM198B, ENSG00000261575, SKIL, MCM8-AS1, VMP1, ZNF324, ENSG00000250299, NUP133, ENSG00000181222, ORAI3, ADSL, ACAD9, LSS, SMURF1, AP003419.2, COG5, NMNAT1, LOC101927993, U2AF2, ZCCHC7, ENOPH1, TPST1, C2orf68,
ABCD4, GJB3, ZMIZ2, SPOPL, SNORD42B, ZNF514, H4C4, SLC25A11, MCM2, MST1R, ZNF319, ENOSF1, UBTD1, PACRGL, AGPAT3, TMEM42, UBQLN1, DNAJC10, CDKL1, PTGES2-DT, ZNF248, AC239799.1, ENSG00000280671, TRAPPC14, POLDIP3,
SEC22C, IL20RA, CCT4, TONSL, CHCHD5, ENSG00000272853, FDXR, TMEM169, ZNF106, TIMM50, DGKD, AC016738.1, NR4A2, AC079949.2, ITPRIPL1, EPHA2, HNRNPM, SNHG17, SOCS1, ZNF761, ENSG00000197943, HOXD8, ALG10B, ENSG00000258285, DCUN1D2,
CORO1C, ENSG00000182057, LOC124903667, TNIP2, ATPAF2, POLH, SEMA6A, ENSG00000261761, NDE1, ENSG00000231856, ETNK1-DT, EMC3, MBLAC2, ENSG00000215067, TBC1D15, PSEN2, BAX, ENSG00000263620, ELP2, SYNRG, ZNF219, PXK, AGPS-DT, CGRRF1, TP53BP1,
ENSG00000278144, FAM149A, ATN1, CLK2, PHRF1, MED4, ARHGEF37, YWHAH, MGME1, SNRPF-DT, KCNQ2, HIPK2, ENSG00000229539, ZC3H7B, PKD1P6, ACTN4, MTMR2, TRIM15, MIS18BP1, C12orf60, PTPDC1, LRWD1, WDR53, ARL6IP4, ENSG00000186184,
SP3, MRPL49, SCAF4, PEPD, TUBB4B, PAN3, H2AX, ENSG00000234690, CRB3, ADD3, LRP11, FAM86JP, TLCD3B, QARS1, ERBIN, ENSG00000275646, ENSG00000272916, LINC00898, DPH5, MIR6781, ZHX2, REV3L, CCND1, ENSG00000263917, RSRC2,
UBXN4, KSR2, ENSG00000267532, PARAIL, ENSG00000261220, DNAJC24, RNU2-17P, GNG7, PPARD, ARFGEF3, ENSG00000259595, TARDBP, TIGD5, ANKRD40, KMT2E, ADPRHL1, SLC10A3, LENG1, ZBTB9, ENSG00000283352, UQCRB-AS1, ENSG00000251569, RBM15, ZNF74, H3C10,
AC069213.1, THAP1, GVQW3, SLU7, ECE1, ATP6V1G1, TPM4, THAP9-AS1, SBK1, WDR43, THADA, SKIC8, GGCX, PDXP-DT, WASF2, TNIP1, ARF3, PHLDA2, USP10, ZNF397, HBEGF, XPA, PKIG, STEAP1, C1RL-AS1,
GBF1, AC026691.1, ELOB, ZNF609, THAP6, CAV2, Z93930.2, NFYB, MANEA, NKD2, ARPC5L, UNC13B, LSM8, RAB1B, TOB1-AS1, DUSP4, BRIP1, ZNF821, SRSF7, ENSG00000239985, NOD1, CITED2, NKTR, CHN1, ENSG00000259788,
FBXL16, PABIR3, ENSG00000279901, TRAPPC2B, LEPROTL1, SRRM5, SIL1, XTBD1, AC004156.1, SMIM14-DT, HDGFL2, CYSRT1, ANAPC10, FAM168A, CBFA2T2, NMT1, CD164, ENSG00000225979, CHROMR, EHD4, GPR176-DT, TXLNG, RPL22, ID2, SHC1,
PTGES3L-AARSD1, USP11, TP53RK, TRA2A, PARG, ZNF212, ACTMAP, TSEN34, SP2, PFN4, SAE1, GSTO1, ADGRB2, ATP6AP1, PARP9, MAPK1IP1L, CNPY4, STARD4, COPZ1, GOPC, DGCR6L, ENSG00000231920, TULP3, ENSG00000116957, KLK10,
HDIP1, TPD52L1, AP002770.1, SNX5, IMPACT, SLC25A36, ZKSCAN8, FOXK2, PIK3CA, FAM43A, EXOC4, AL592166.1, RPL10, ATG2B, LINC01234, FRAT1, GPATCH4, ENSG00000200084, ARRDC3, HACL1, TMEM134, HACD2, OGDH, ERCC1, PGAP2,
TFCP2, RAB12, IFT74, NDUFAB1, CARD8, RPS15A, CLASP1, HCP5, TFAP2A, ZCCHC4, PRKAA2, CUL7, CD40, EED, RBM8A, ZNF383, ZNF703, ENSG00000233483, IREB2, KPNB1, H2BC26, MCOLN3, RADIL, AGFG2, WARS2,
STAU2, KLHL21, MIR378D2HG, SERPINI1, G3BP1, MRNIP-DT, UBE2W, NFATC1, STX16, TEX30, ANKRD13A, DDX39B-AS1, ZW10, PRDX4, BAG5, UPF1, TBC1D9, PRPF38B, NEDD9, SYBU, ENSG00000228393, YIPF6, ENSG00000271853, MBNL2, ENSG00000253320,
SLX4IP, CEP41, PIK3CA-DT, VSIG10L, STXBP3, SNORA26, ZNF580, Z99572.1, ENAH, SPINT2, ABL1, SNORD50B, RPP25L, HYCC1, COPS2, SLC39A10, ENSG00000280426, RNU11, WDR19, NCKAP5L, BAMBI, ATMIN, CCNG1, MOB4, ZNF7,
DDX52, STMN1, POLR1E, PEX11B, DHRS4, KCNQ1OT1, PRXL2C, COPS5, PLA2G4E-AS1, CD82, LOC124909376, ENSG00000278050, LHPP, INTS6L-AS1, CASD1, UNC45A, ALDH1A3-AS1, HAUS1, KIF13A, NFYC, SPSB1, BICRAL, MFSD1, UBE2K, UVSSA,
ZNF674, SNAP25-AS1, CAP1, ENSG00000224043, LIN7C, TSC22D1-AS1, OAZ1, MPHOSPH10, CACNB2, DLG1-AS1, PCNA, NSMCE1-DT, FOSL1, FGFR2, CDCP1, PLPP6, SRSF1, RWDD4, SIPA1L3, FAM3A, BLTP3B-DT, TANGO2, FAM222A, ERGIC3, CYB5D2,
DEPDC7, COX15, NOLC1, DNAH2, PPP2R1B, STRIP1, ARIH1, TRIO, LINC00491, CDKL2, CENPT, TENT5A, CCT2, UBE2D1, AMZ2, XKR9, ZNF697, SCNN1A, PDP1, GHDC, MNMIP1, C1orf53, ATP5MG, ZMYM2, LYRM1,
IQSEC2, MLPH, ABHD10, CLDN6, GINS4, TMEM272, ENSG00000259685, DNPEP-AS1, CTBS, ELAC2, HSF2, WLS, ZNF467, PDXK, TEPSIN, ENSG00000183586, TWF2-DT, MITF, D2HGDH, TLE5, GORAB, ELAC1, PPP3CB, CYP51A1, ZNF395,
PYGB, AL031848.2, BARD1, FBXL6, TXNDC16, PCCB, ZSCAN20, FAM120A, BABAM1, ACADSB, PSMA3, RNU6-9, NDUFV1-DT, GXYLT2, HSP90AA1, MICA, ORC2, TIA1, MYLK, COPS3, EVI5, PIGU, AC020659.2, USP2-AS1, LYSMD1,
CCDC25, IPO4, MYC, PIP4K2B, BAIAP2L1, FAM111A-DT, FOXC1, LINC00652, SMOX, PSKH1, LINC01902, ENSG00000254860, ACADM, BORA, RPF2, PDIA4, SDHC, MAN2A2, STK33, THSD4, ARPC1A, MRPL12, ARHGDIA, MEGF8, MIR2113HG,
OGFOD3, HIGD2B, ENSG00000260101, PPP1R8, CDKN1A, OSCAR, DPP4, H3C1, SLC66A3, AP1B1, SLC25A15, OAT, RNF149, STING1, NOL7, COQ8A, GREB1L, TEAD4, BCLAF1, PITX2, KLHL26, MON1A, RAB23, SNRNP70, ENSG00000249240,
MTMR9LP, EXOC3, GFM2, STK26, TOR1A, UBR3, SCAI, ENSG00000270149, ENSG00000277599, SUB1, ENSG00000257921, BATF3, ACIN1, CBX3, MRPL37, CEBPA, TMEM132B, ENSG00000259347, ZNF205, EIF4A2, PDCD5, SSR4, SENP2, CBR3-AS1, KCTD20,
MARCHF8, ENSG00000274430, FAM216A, SHOC1, TSTD3, ENSG00000257303, RNF43, PIGH, CYP2R1, SLC52A2, HJURP, WDR74, NONO, GLOD4, POR, BFSP1, USP25, MESD, MRGBP, IDS, ZNF776, LOC107984643, FAM222B, TPRA1, ATP5MC3,
DNM3, MMS22L, RPS4X, ENSG00000260000, CBX3P2, ENKUR, AKAP17A, GLMP, PSMA5, M1AP, HOXA9, ENO1-AS1, RPL22L1, OSTF1, CYP1A1, VASH1, PARP6, PPP1CA, DDIT4, ITGA6, PRMT2, USP37, RNF207, ENSG00000226853, HK2,
SARAF, KIAA0040, GCFC2, HSDL2, ABCC2, MED24, ENSG00000141858, AL513320.1, RPL35A, SNORD59A, NVL, MAPK9-DT, WNK2, PRRG2, ENSG00000064489, DTL, RDH11, HACD1, CUEDC2, ABI1, WARS1, MAST4, SKP2, NR3C2, GK5,
RABEP1, ZBED5, CD59, ENSG00000247324, GALNT4, TSR1, SERTAD2, SPIRE2, NOM1, ORMDL1, ENSG00000282206, MAPKAPK5, MERTK, BCAP29, AC112220.2, PSIP1, PDIA3, NFAT5, DIS3L-AS1, OCRL, PELO-AS1, SDHD, UBE2O, TBC1D14, PKD1,
CMIP, CA13, CDC40, CAPN1-AS1, ENSG00000257830, ENSG00000268133, SELENOW, PXT1, DNAJC3, TNPO3, NCAPG, FADS1, AC005523.1, NDUFA7, IDI1, MYNN, CCDC88B, PDZD8, ENSG00000226912, AL691482.3, ZFX-AS1, USP42, NT5DC1, CANX, PAPOLA,
DHRS7B, ELL2, ENSG00000249898, ZKSCAN4, SERP1, GIHCG, COX19, ENSG00000255835, ZNF276, SLC25A43, RIMOC1, VPS8, FAM227B, F11R, NR2C2AP, CYBA, XPOT, NR1H2, AC099811.5, MIEN1, GCC2-AS1, LOC124903852, EXOSC2, TMEM41A, KANTR,
AC005486.1, VPS13D, YKT6, KPNA1, TPM2, ZNF33A, AMBRA1, AC127002.2, STARD3NL, PRANCR, IBA57-DT, GLUD1, TTI1, BIRC5, UQCRQ, CERS2, SNORD84, CRCP, GATA3, PPP1R14B-AS1, PRPF31, PGF, DCAF11, ENSG00000270876, LINC02614,
PAQR3, ENSG00000203709, ROBO3, ZNF611, AVL9, CDK5RAP3, PSMB7, MCL1, AC009133.4, FAM169A, CYB561D1, MAPK9, NCBP3, AFF1, THBS4, ENSG00000280212, RPS6KA2, HES2, NIP7, GIPC1, PFDN4, CTNND1, PRKAR1B, RAMACL, COASY,
AL353708.3, ETV6, ZNF487, UPK3A, LRCH3, NCAPD2, STRN4, CDIPT, UBE3A, RMC1, KLC3, KANK1, MYO18A, HEMK2, ZNF488, ERI1, ID3, ENPP3, SYVN1, DBF4B, RPL3, RBMX, INTS9, PLEKHA3, LACTB2,
CRISPLD2, BCDIN3D-AS1, BHLHE41, LINC03014, TMEM128, SUCLG2, MUL1, ETHE1, FXN, RIPK2, ENSG00000226435, CAPNS1, EPHB2, ENSG00000260443, ORAI1, AKAP3, RAB22A, NLRC5, ZMAT1, NUBPL, GTSE1, MBOAT7, GATA3-AS1, SLC25A3, ZNF594,
SPATA20, DCAF16, DOLPP1, GLCE, UTP6, AC104123.1, MIR638, RSRP1, ENSG00000260342, GLRX, HMMR, DDX54, MSI1, TACC1, MATCAP2, RWDD3-DT, ATAD2, TCEA1, LYRM9, BOD1L1, TBCD, SHMT1, CEP170, TRIAP1, CILK1,
DCUN1D3, TIGD1, VIRMA-DT, MAGEB2, MPC2, P4HB, POLR2F-AS1, OXA1L, HIST1H3B, RNF6, SRA1, TMBIM4, BBS1, POMZP3, CLPTM1L, H2AC12, THNSL1, ANKS1A, FAM171B, ELK4, JPX, MED18, CORO7, KDM5B, ABCC10,
STIL, PI4KB, MKNK2, LARS1, MIR3936HG, ACP2, MORF4L2, ENSG00000264070, SLC7A6, LINC00612, LACTB2-AS1, HELQ, BRWD1, RNVU1-14, SOD2, TBC1D17, PHC2, ENSG00000262583, FBXL3, NOB1, TCHP, MTX2, THOC5, LRP5, ZNF436-AS1,
SLC35E1, KRT10, FHL3, CCDC121, C6orf62, KBTBD6, PAXBP1, ZNFX1, VARS2, ZNF23, COMMD4, AC073508.3, BCL2L13, SLC16A3, SAR1A, POLR2F, PRPSAP2, CSRNP1, MAGOH-DT, NMT2, RPL36A, PIP5K1C, LOC100287808, POLR2J, TRAPPC6B,
MGST2, NPHP3-AS1, GORAB-AS1, PTGES3L, POMT2, PKIA, ENSG00000256035, SMAD1, FYRD1, TP53, BCKDK, SNORD43, ABCE1, FASTKD2, DDX1, HERPUD2-AS1, ENSG00000224032, ENSG00000228782, SEC61A2, BOLA3, PPM1B, BEX2, MRPL35, CAPN5, ZNF680,
TDP1, NAGLU, FAM120AOS, ENSG00000258881, RNA5SP283, STAG3L3, NFE2L3, RUVBL2, USP19, HOXA7, KATNB1, FUZ, Z94721.1, C5orf63, RBM22, ENSG00000249085, EIF2S2, MRPL47, CD81, MAPKAP1, CEP250, TPBG, AGPAT1, RNF166, ENSG00000232445,
ASXL2, OSBPL11, HOXA4, PWP1, KATNAL2, SLC39A11, HIPK1-AS1, AC140725.1, CLMN, TMEM171, ZFAND1, ECI1, MRPL24, ITGA2B, BUD23, PTPRE, NMD3, AP1M1, TIGD3, AKR7A2, KLLN, MRM2, ADAM10, MIR4733, DALRD3,
FASTKD4, ZNF512, MARK4, DYRK3, LOC101928053, GNB1, JRKL, AC016831.1, IER3IP1, SCAANT1, BX323046.1, SPC24, AKAP7, SH3BP2, RASSF1, ATP5PD, EI24, SCO1, POLR2D, KATNIP, AL596094.1, STPG4, MAP1LC3B, PTCD3, AC093152.1,
OTUD6B, IRF2BPL, C21orf58, ZNF354B, ZMYND11, L2HGDH, SNORA21, PDE6D, LCORL, ZNF215, MIR3143, ARPC1B, NFE2L2, SMARCE1, GPATCH8, DSE, CALU, POP4, TWSG1-DT, ENSG00000205622, KIF2A, RFNG, DIXDC1, FOSB, CREBL2,
KCTD15, ACACA, GOSR1, KCTD3, NUCB1, PAK6-AS1, RFTN1, MCRIP2, KCMF1, AL137856.1, KBTBD3, CTNNB1, ENSG00000279539, CAPRIN1, FRMD8, NPHP3, ENSG00000228175, UBE2B, TMEM198, TSTD1, EMP1, PRDM15, KRT10-AS1, POP1, LAMA5,
GKAP1, VPS9D1-AS1, MIDEAS, ATP1A1-AS1, SPATA4, TUBG1, CDIPTOSP, TMEM11-DT, SNRNP27, VPS50, RREB1, PAF1, KLC4, SETDB2, AL731577.2, ENSG00000256982, ZMYM4, TK1, TPX2, A2M-AS1, ARMC10, ATP6AP1-DT, AC078883.2, ZNF696, BICRA-AS2,
AGPAT4, PGP, MED9, KRT222, STOML2, GINS2, WARS2-AS1, SNORD13, WDR41, SELENOI, RAPGEF6, FNTA, IFRD1, PACS2, SUMF2, IL17RA, USP40, GPX4, AL162171.1, DPF1, MIR1302-3, AC139530.1, SLC35D2, EIF3K, ILK,
KANSL1-AS1, GLIPR2, HMGN2, SEL1L, SLC1A3, ITPR2, AL450344.3, RANBP3-DT, NDUFAF1, NUDT19, RNY1, RFX2, FKBP1B, ENSG00000279174, AC091212.1, DUSP16, KIF18A, EPB41L2, LOC729732, ZNF770, GNE, MCM4, DMAP1, ENSG00000272162, PAFAH1B3,
SIRT7, ENSG00000283151, MIR4754, RFX3, SERPINB6, SLC9D1, VPS26A, TAOK3, ENSG00000231154, ZFHX3-AS1, FAM120C, NUP42, TIMM17A, ENSG00000266904, SAMD4A, UCKL1, TUBA1C, ABHD13, LIMS1, ENSG00000137843, SULT1A1, EIF4E, DEPDC1B, RBM6, PLS3,
CNTROB, UBE2M, CHTF18, DOC2A, TMEM59, NUDCD2, CSTF3-DT, PPIA, FRA10AC1, ZNF672, ZFPM1, ANO10, OTUB2, METTL5, NDUFA6-DT, PICART1, TRMU, EPC1-AS1, NUTM2A-AS1, DRG1, DCAF17, ZNF559, AC100778.3, TUBB, ANKRD17,
URGCP, GLRX5, ZNF14, PTPN1, PPP2R5C, CDH15, SMARCAL1, AC132872.1, MTCP1, C21orf91, MARK2, HTR6, SNHG10, EFL1, VWA1, INTS13, MIR5188, UBE4A, RPL38, SERPINB9, GRK6, CA12, FANCM, TOR1AIP2, SLC43A2,
NAIF1, IFT172, MIR22HG, ATF5, POLR3F, RRAGA, PEMT, USP34-DT, ENSG00000279093, TMEM263, FAM156A, ENSG00000280161, CHST13, WASHC3, RPS28, CPSF1, BCKDHA, LINC01569, CAMK2D, ZCCHC17, LOC105372430, SLC30A6, MCMBP, RTRAF, MORN1,
SNAPC3, CUX1, TMEM11, SMIM12, CLPP, SRXN1, LOC124902280, SPTBN4, TTC38, AL355075.4, SEC22A, ZBED11, LIMA1, UBR5, SNORA13, NDUFA12, KDSR, PRAF2, ENSG00000130703, B4GALT4, WDTC1, ENSG00000246560, LPAR1, TEX2, ACSF3

Factor: TAF3 (TATA-box binding protein associated factor 3)
